removal of superoxide radicals
Drosophila melanogaster, Gene Ontology annotations

Any process, acting at the cellular level, involved in removing superoxide radicals (O2-) from a cell or organism, e.g. by conversion to dioxygen (O2) and hydrogen peroxide (H2O2).

Identifier: GO:0019430
Synonyms: cellular detoxification of superoxide radicals; removal of O2-; removal of oxygen free radicals
Parent terms: is a superoxide metabolic process; is a cellular oxidant detoxification; part of cellular response to superoxide
Aspect: biological process
Evidence codes: IBA biological aspect of ancestor; IDA direct assay; IEA electronic annotation; IMP mutant phenotype

Genes annotated directly (7):
- Ccs (Copper chaperone for superoxide dismutase): involved in, IDA PMID:18948262; IBA; IEA
- Prx1 (Peroxiredoxin 1): involved in, IBA
- Prx2 (Peroxiredoxin 2): involved in, IBA
- Rsod (Related to Sod): involved in, IEA
- Sod1 (Superoxide dismutase 1): involved in, IBA
- Sod2 (Superoxide dismutase 2 (Mn)): involved in, IEA
- Sod3 (Superoxide dismutase 3): involved in, IMP PMID:25339624; IBA
